# CTD-2228K2.5

Organism: Homo sapiens
Source: miEAA, NPInter precursor

microRNAs (5):
hsa-mir-122, hsa-mir-181c, hsa-mir-181d, hsa-mir-421, hsa-mir-6807
